GO term: K6-linked polyubiquitin modification-dependent protein binding
Species: Danio rerio
Database: Gene Ontology annotations
Description: Binding to a protein upon poly-ubiquitination formed by linkages between lysine residues at position 6 in the target protein.
Identifier: GO:0071796
Parent terms: is a polyubiquitin modification-dependent protein binding
Aspect: molecular function
Evidence codes: ISS sequence or structural similarity

Genes annotated directly (1):
- ubxn1 (UBX domain protein 1): enables, ISS
